GO term: ornithine carbamoyltransferase activity
Species: Danio rerio
Database: Gene Ontology annotations
Description: Catalysis of the reaction: carbamoyl phosphate + L-ornithine = phosphate + L-citrulline.
Identifier: GO:0004585
Parent terms: is a carboxyl- or carbamoyltransferase activity
Aspect: molecular function
Evidence codes: IBA biological aspect of ancestor; IEA electronic annotation

Genes annotated directly (1):
- otc (ornithine transcarbamylase): enables, IEA; IBA
